Set: VDAC1
Species: Homo sapiens
Database: Harmonizome dataset NURSA Protein-Protein Interactions
Description: voltage-dependent anion channel 1. This gene encodes a voltage-dependent anion channel protein that is a major component of the outer mitochondrial membrane. The encoded protein facilitates the exchange of metabolites and ions across the outer mitochondrial membrane and may regulate mitochondrial functions. This protein also forms channels in the plasma membrane and may be involved in transmembrane electron transport. Alternate splicing results in multiple transcript variants. Multiple pseudogenes of this gene are found on chromosomes 1, 2 3, 6, 9, 12, X and Y.[provided by RefSeq, Sep 2010] (NCBI Entrez Gene Database, 7416)
Link: http://www.ncbi.nlm.nih.gov/gene/7416
Set type: interacting protein
Association: protein-protein associations by co-occurrence of proteins in complexes recovered using IP-MS
Measurement: protein complex by immuno-precipitation followed by mass spectrometry

Genes (4):
ATP5F1B, PHB1, H4C1, TMEM109
